Organism: Homo sapiens
Source: miEAA, miRTarBase mature

microRNAs (10):
- hsa-miR-4762-5p
- hsa-miR-676-5p
- hsa-miR-4659b-3p
- hsa-miR-607
- hsa-miR-4659a-3p
- hsa-miR-1304-3p
- hsa-miR-3140-3p
- hsa-miR-3671
- hsa-miR-6890-3p
- hsa-miR-6875-3p

microRNA set: FNDC5
